Compound: CHMFL-ABL-121
Species: Homo sapiens
Database: Probes & Drugs

Targets (20):
- ABL1 (ABL proto-oncogene 1, non-receptor tyrosine kinase): cellular pActivity 7.74
- BCR (BCR activator of RhoGEF and GTPase): cellular pActivity 7.74
- BMX (BMX non-receptor tyrosine kinase): cellular pActivity 5.63
- DDR1 (discoidin domain receptor tyrosine kinase 1): cellular pActivity 5.87
- DDR2 (discoidin domain receptor tyrosine kinase 2): cellular pActivity 5.81
- EPHA1 (EPH receptor A1): cellular pActivity 6.04
- EPHA2 (EPH receptor A2): cellular pActivity 6.92
- FGFR1 (fibroblast growth factor receptor 1): cellular pActivity 7.38
- FGFR2 (fibroblast growth factor receptor 2): cellular pActivity 7.44
- FGFR3 (fibroblast growth factor receptor 3): cellular pActivity 7.14
- FGFR4 (fibroblast growth factor receptor 4): cellular pActivity 7.12
- FLT1 (fms related receptor tyrosine kinase 1): cellular pActivity 8.7
- FLT3 (fms related receptor tyrosine kinase 3): cellular pActivity 8.4
- KDR (kinase insert domain receptor): cellular pActivity 8.7
- KIT (KIT proto-oncogene, receptor tyrosine kinase): cellular pActivity 7.48
- NTRK1 (neurotrophic receptor tyrosine kinase 1): cellular pActivity 7.2
- PDGFRA (platelet derived growth factor receptor alpha): cellular pActivity 8.7
- PDGFRB (platelet derived growth factor receptor beta): cellular pActivity 8.1
- RET (ret proto-oncogene): cellular pActivity 6.7
- SRC (SRC proto-oncogene, non-receptor tyrosine kinase): cellular pActivity 5.98
